SigE – Sporulation 2 iModulon
Bacillus subtilis 168, iModulonDB, dataset nicolas

Regulator: SigE
Function: Spore maturation through core dehydration, nutrient transport and utilization, septum degradation, inner cortex synthesis, and regulator activation
Category: Sporulation
Overlap with the known regulon: precision 64%, recall 33%
Method: independent component analysis of an RNA expression compendium
Expression variance explained: 7.55%

Member genes:
- S4 (new_299_1067_c): independent transcript
- yabP (BSU_00600): unknown [Function unknown]
- S37 (new_71190_71799_c): independent transcript
- cwlD (BSU_01530): N-acetylmuramoyl-L-alanine amidase [Cell wall/membrane/envelope biogenesis]
- S62 (new_159149_159778_c): 3'UTR of pdaB
- pdaB (BSU_01570): polysaccharide deacetylase [Carbohydrate transport and metabolism]
- S111 (new_339807_339955_c): independent transcript
- S128 (new_417763_418267_c): 5'UTR of yclF
- S162 (new_516099_516240): 5'UTR of ydcC
- ydcC (BSU_04630): unknown [Cell wall/membrane/envelope biogenesis]
- ydhD (BSU_05710): spore coat glycosylase [Cell wall/membrane/envelope biogenesis]
- phoB (BSU_05740): alkaline phosphatase III, heptaprenylglyceryl phosphate processing phosphatase [Inorganic ion transport and metabolism]
- S201 (new_621545_621613_c): 5'UTR of phoB
- S271 (new_844073_844595_c): 5'UTR of ltaS
- yhbB (BSU_08920): amidase [Function unknown]
- S314 (new_975132_975230): 5'UTR of yhbH
- yhbH (BSU_08980): unknown [Function unknown]
- spoVR (BSU_09400): unknown [Function unknown]
- sspB (BSU_09750): small acid-soluble spore protein (major beta-type SASP) [Function unknown]
- S342 (new_1050235_1050345_c): 5'UTR of sspB
- yhaX (BSU_09830): spore coat protein [Function unknown]
- yhaL (BSU_09940): unknown [Function unknown]
- yhzF (BSU_10009): unknown
- S354 (new_1074573_1076008): 3'UTR of yhzF
- yhfN (BSU_10290): unknown [Post-translational modification, protein turnover, and chaperones]
- yhfW (BSU_10390): unknown [Energy production and conversion]
- S373 (new_1128482_1129270): 5'UTR of ntdR
- yitE (BSU_10960): unknown [Function unknown]
- yjbE (BSU_11510): unknown [Inorganic ion transport and metabolism]
- yizD (BSU_11549): unknown [Function unknown]
- yjfA (BSU_12110): unknown [Function unknown]
- S452 (new_1303355_1303422): 5'UTR of yjmC
- yjmC (BSU_12320): unknown [Energy production and conversion]
- yjmD (BSU_12330): galactitol-1-phosphate dehydrogenase [Amino acid transport and metabolism]
- uxuA (BSU_12340): D-mannonate hydrolyase [Carbohydrate transport and metabolism]
- yjmF (BSU_12350): unknown [Lipid transport and metabolism]
- exuT (BSU_12360): hexuronate transporter [Carbohydrate transport and metabolism]
- ykvI (BSU_13710): unknown [Function unknown]
- S493 (new_1439136_1439227): intergenic region
- S501 (new_1447893_1448237_c): 5'UTR of ykvS
- ykvU (BSU_13830): spore cortex  membrane protein [Function unknown]
- stoA (BSU_13840): thiol-disulfide oxidoreductase [Energy production and conversion]
- yknT (BSU_14250): spore coat protein [Function unknown]
- S533 (new_1533940_1534049): 5' of Sr1
- ylaK (BSU_14810): unknown [Signal transduction]
- S540 (new_1550794_1551384): intergenic region
- spoVV (BSU_15030): dipicolinic acid transporter [Function unknown]
- S551 (new_1571801_1571902_c): 5'UTR of ylbJ
- spoVD (BSU_15170): penicillin-binding protein (spore cortex) [Cell wall/membrane/envelope biogenesis]
- yloB (BSU_15650): ATP-driven Ca2+ pump [Inorganic ion transport and metabolism]
- ymxH (BSU_16720): sporulation protein [Function unknown]
- S597 (new_1744182_1744236): 3'UTR of ymxH
- S624 (new_1874062_1874202): 5'UTR of spoVK
- S638 (new_1899126_1899205_c): 5'UTR of yncD
- S647 (new_1905706_1905808): 5'UTR of yndA
- yndA (BSU_17720): unknown [Function unknown]
- S648 (new_1906208_1907012): intergenic region
- yngE (BSU_18210): methylcrotonoyl-CoA carboxylase, subunit [Lipid transport and metabolism]
- yngF (BSU_18220): methylglutaconyl-CoA hydratase [Lipid transport and metabolism]
- yngG (BSU_18230): 3-hydroxy-3-methylglutaryl-coenzyme A (HMG-CoA) lyase [Amino acid transport and metabolism]
- yngHB (BSU_18239): acyl-CoA carboxylase subunit [Lipid transport and metabolism]
- yngH (BSU_18240): methylcrotonoyl-CoA carboxylase, subunit [Lipid transport and metabolism]
- yngI (BSU_18250): aceto-acetyl-CoA ligase [Lipid transport and metabolism]
- yngJ (BSU_18260): 3-methylbutanoyl-CoA dehydrogenase [Lipid transport and metabolism]
- S705 (new_2047441_2047674_c): 5'UTR of yoaW
- S723 (new_2074312_2074438): 5'UTR of yobN
- yobN (BSU_19020): unknown [Amino acid transport and metabolism]
- yobW (BSU_19110): unknown [Function unknown]
- S731 (new_2092326_2092824_c): independent transcript
- yoyF (BSU_19669): unknown
- S758 (new_2138041_2139052): 3'UTR of yoyF
- kamA (BSU_19690): lysine 2,3-aminomutase [Amino acid transport and metabolism]
- yodQ (BSU_19710): putative deacylase [Amino acid transport and metabolism]
- yodR (BSU_19720): unknown [Lipid transport and metabolism]
- yodT (BSU_19740): unknown [Coenzyme transport and metabolism]
- S856 (new_2367761_2367905_c): 5'UTR of ypiA
- spmB (BSU_23170): spore maturation protein (spore core dehydratation) [Function unknown]
- spmA (BSU_23180): spore maturation protein (spore core dehydratation) [Function unknown]
- dacB (BSU_23190): penicillin-binding protein 5*, D-alanyl-D-alanine carboxypeptidase [Cell wall/membrane/envelope biogenesis]
- S889 (new_2445036_2445093_c): intergenic region
- dacF (BSU_23480): penicillin-binding protein I, D-alanyl-D-alanine carboxypeptidase [Cell wall/membrane/envelope biogenesis]
- S891 (new_2450326_2450402_c): intergenic region
- spoIIM (BSU_23530): sporulation protein [Function unknown]
- mciZ (BSU_23616): [[protein|41872E2EF00C79918DD077F2EF78F37E24FEB110]] inhibition peptide
- mmgE (BSU_24130): 2-methylcitrate dehydratase [Function unknown]
- mmgD (BSU_24140): 2-methylcitrate synthase [Energy production and conversion]
- mmgC (BSU_24150): acyl-CoA dehydrogenase [Lipid transport and metabolism]
- mmgB (BSU_24160): 3-hydroxyacyl-CoA dehydrogenase (acetoacetyl-CoA) [Lipid transport and metabolism]
- mmgA (BSU_24170): degradative acetoacetyl-CoA thiolase
- spoIIIAG (BSU_24370): component of a type III secretion system [Function unknown]
- spoIIIAF (BSU_24380): component of a type III secretion system [Function unknown]
- spoIIIAE (BSU_24390): component of a type III secretion system [Function unknown]
- spoIIIAD (BSU_24400): component of a type III secretion system [Function unknown]
- spoIIIAC (BSU_24410): component of a type III secretion system [Function unknown]
- spoIIIAB (BSU_24420): component of a type III secretion system [Function unknown]
- spoIIIAA (BSU_24430): AAA protease [Function unknown]
- S919 (new_2537614_2537688_c): intergenic region
- yqhV (BSU_24440): unknown [Function unknown]
- yqhH (BSU_24580): unknown [Replication, recombination and repair]
- yqfX (BSU_25080): unknown [Function unknown]
- yqfD (BSU_25350): unknown [Function unknown]
- yqfC (BSU_25360): unknown [Function unknown]
- yqxA (BSU_25520): unknown [Function unknown]
- spoIIP (BSU_25530): cell wall hydrolase [Cell wall/membrane/envelope biogenesis]
- S974 (new_2664534_2664730): 5' of S975
- cypA (BSU_26740): cytochrome P450-like enzyme
- yrdD/1 (BSU_26748): unknown
- yrdD/2 (BSU_26749): unknown
- pbpI (BSU_27310): penicillin-binding protein 4b [Cell wall/membrane/envelope biogenesis]
- S1041 (new_2802122_2802357): 5'UTR of glnQ
- glnQ (BSU_27430): glutamine [SW|ABC transporter ](ATP-binding protein)
- glnH (BSU_27440): glutamine [SW|ABC transporter] (binding protein) [Amino acid transport and metabolism]
- glnM (BSU_27450): glutamine [SW|ABC transporter] (membrane protein) [Inorganic ion transport and metabolism]
- glnP (BSU_27460): glutamine [SW|ABC transporter] (membrane protein) [Inorganic ion transport and metabolism]
- yrrD (BSU_27470): forespore-specific sporulation protein [Function unknown]
- spoVB (BSU_27670): sporulation-specific MurJ family lipid II flippase [Function unknown]
- S1049 (new_2831121_2831885): intergenic region
- yrzE (BSU_27690): unknown [Function unknown]
- spoIVFB (BSU_27970): intramembrane metalloprotease [Function unknown]
- spoIVFA (BSU_27980): inhibitor of [[protein|8801B095C2CE36F3E0B9DBBF489FFB217087DC0A]] metalloprotease [Cell wall/membrane/envelope biogenesis]
- S1062 (new_2869631_2869739_c): 5' of BSU_misc_RNA_44
- lonB (BSU_28210): Lon-like ATP-dependent protease [Replication, recombination and repair]
- gerM (BSU_28380): SpoIIQ recruitment factor [Function unknown]
- ytvI (BSU_29160): sporulation protein [Function unknown]
- ytrH (BSU_29239): sporulation protein [Function unknown]
- ytrI (BSU_29240): sporulation protein [Function unknown]
- ytfI (BSU_29510): sporulation protein [Function unknown]
- yugT (BSU_31290): unknown
- yuzC (BSU_31730): spore coat protein
- S1218 (new_3258062_3259375): 3'UTR of yuzC
- S1247 (new_3317409_3317473): 5'UTR of yutG
- S1279 (new_3420519_3421486): independent transcript
- S1318 (new_3546111_3546186): 5'UTR of clpP
- S1406 (new_3760210_3760556): 5'UTR of ywnH
- spoIID (BSU_36750): lytic transglycosylase [Cell cycle control and cell division]
- ywlD (BSU_36940): unknown [Inorganic ion transport and metabolism]
- S1431 (new_3794076_3794165_c): intergenic region
- ywlB (BSU_36960): unknown [Amino acid transport and metabolism]
- S1445 (new_3816846_3817724_c): independent transcript
- pbpG (BSU_37510): penicillin-binding protein 2d [Cell wall/membrane/envelope biogenesis]
- S1467 (new_3907315_3907453_c): 5'UTR of ywcI
- cydD (BSU_38730): ABC transporter  (ATP-binding protein) [Defense mechanisms]
- cydC (BSU_38740): [SW|ABC transporter]  (ATP-binding protein) [Defense mechanisms]
- cydB (BSU_38750): cytochrome bd ubiquinol oxidase (subunit II), high affinity terminal oxidase [Energy production and conversion]
- yxjF (BSU_38970): 3-hydroxybutyrate dehydrogenase [Lipid transport and metabolism]
- scoB (BSU_38980): succinyl CoA:3-oxoacid CoA-transferase (subunit B)
- scoA (BSU_38990): succinyl CoA:3-oxoacid CoA-transferase (subunit A) [Lipid transport and metabolism]
- hbuT (BSU_39000): transporter for 3-hydroxybutyrate [Amino acid transport and metabolism]
- S1500 (new_4004135_4004219_c): 5'UTR of yxjC
- S1505 (new_4010329_4010403): 5'UTR of citH
- citH (BSU_39060): secondary transporter of divalent metal ions/citrate complexes
- S1506 (new_4011685_4011824): 3'UTR of citH
- yyaD (BSU_40940): sporulation protein [Function unknown]
- S1576 (new_4204818_4204899): 5'UTR of yyaC
- yyaC (BSU_40950): sporulation protein [Function unknown]
